Organism: Homo sapiens
Source: ChEA3 tissue library, ovary
Content: genes co-expressed with the factor in samples of this tissue

Co-expressed genes (300):
RRN3, MED1, ZNF473, RAB23, LTV1, IGLV5-52, TLCD4-RWDD3, ZNF222, DAP3P2, ZNF57, ZNF263, DDX42, TSSK5P, CUTC, BFAR, THSD1, SLC7A6OS, PGBD1, ARL2BP, MAPK6, TRIM39, EXOSC9, RFC5, TIMELESS, KPNB1,
RAB9B, PPP3CC, MRPS31P4, ZBTB2, MTRF1L, SYCE2, NIPA1, RBM24, ZBTB39, AK3P3, ZNF155, NSF, NEK3, ANKRD40, SRGAP2D, RP3-468K18.6, PSME3, HSF2, RP11-187C18.3, PYGO1, VN1R82P, SLC2A3P1, RP11-408P14.1, LYRM9, SCML2,
ANKHD1-EIF4EBP3, DUXAP8, UNC119B, RTN4IP1, SLC7A6, AL022067.1, CCDC112, UTP18, AATF, TACR2, AP2B1, RP5-1028K7.3, CENPS, RP11-727A23.1, AC006449.1, AC006449.2, METAP1, ZKSCAN2, E2F6, CTA-313A17.2, DCAF7, HSPA8P15, ZNF23, ZNF202, ZNF621,
RP11-278C7.1, AMMECR1L, USP10, RP11-326C3.16, HABP4, DUS2, RP11-349G13.3, RP4-800M22.1, MCTS2, NAE1, ELOCP19, PLCG1, SMIM17, CDR2, HNRNPK, SMAD5, RP11-242D8.2, SNX11, TRIM36, RP4-657E11.10, HNRNPA1, ETF1, NUBP1, FBP2, OGFOD1,
SETP12, NOP2, RSL24D1P6, ZWILCH, HSFX1, POLR2C, CDC6, MCM6, SLC27A4, SMIM15, SPAG9, TFB1M, CBX1, SH3GL3, CEP85, HEATR3, CCNJ, PRPS1P2, NETO2, NANP, FCF1P2, MTCYBP21, PRDM4, CNEP1R1, MKRN2,
CDADC1, RAVER2, AC136352.3, YARS1, RNFT1, GTF2H3, CORO1C, EPOP, MAPRE1, RMND1, SAE1, USP7, DCTD, RP11-110I1.5, KPNA3, PAICS, MRPL45, RP11-365F18.6, NOLC1, KNSTRN, CKAP5, IPO5, CETN4P, XXBAC-B562F10.11, ATP23,
AFG2B, RP11-50E11.2, SRP68, NIP7, UTP4, ATXN1L, SUPT16H, RP13-33H18.1, SMURF2P1, RP11-128A6.3, TCF24, PATL1, NAP1L1, HDAC1P1, BRCA1, PDCD2, RABEP1, SNAPC1, SNX7, SMG8, MRPL30, NCAPH, SMIM13, ME1, RP11-384K6.6,
DNAJA2, BOD1L2, PLEKHA8, SCN4A, NPM1P29, FUBP3, RP11-111F5.2, RPL7AP10, ELOVL4, RIOK2, RP11-529K1.3, SLC67A2, CTA-246H3.11, BRD9P2, ZNF821, MSL1, FERMT2, DTL, PARP2, RNF145, SLC25A36P1, MYLK2, METTL4, AL022345.7, NEMP1,
SHCBP1, SNX18P2, RTN4, NAA35, AJUBA, KCTD9P5, CH17-258A22.4, BAG2, TAF9, RP11-51F16.9, PLK4, SRP72, Z69890.1, PRPS1, EIF2S1, ABITRAM, BLM, ALX3, PSMD12, MRPS9, ERCC6L, ATIC, SEC24C, ZFP91, RP11-242D8.3,
RP11-353N4.5, ZC3H7A, PSEN1, RP5-874C20.7, R3HCC1L, TCP1, ALX1, PTPN11, ACSL3, DIMT1, ADAM11, RNGTT, PPP1R8, DCAF4, CCDC43, TTLL9, PFN4, RBM11, VPS35, MGME1, UBE2FP3, CSTF3, RP11-746P2.3, ABCB10, RP3-347M6.1,
ZNF286A, TSACC, SLC7A11, WBP2NL, SMARCD1, MYOM3, CDC25A, STK39, DHFRP1, TAF5, SLC35G1, AC005077.8, RIOK1, RP11-177C12.1, DDX1, SHLD3, TRERF1, AAGAB, CTD-2561J22.1, RP9P, EXOC2, CD164L2, FAM27B, NUCLEOLIN, CROT,
HSP90AA1, PACC1, VN2R17P, RP11-390G14.1, TAF3, ZNF232, GUF1, AZI2, CENPQ, CTD-2313N18.7, MRFAP1, PIP4K2B, RP11-27I1.6, ANO5, YWHAZP5, SPDL1, RP11-114F3.5, GTPBP4, FGF2, POLR3B, SGPP1, EEF1A1, LRRC66, SLC25A15, CICP22

Transcription factor: ZSCAN32 (zinc finger and SCAN domain containing 32)
